# lingual swelling

Organism: Mus musculus
Source: Alliance of Genome Resources curated wild-type expression
Aspect: anatomical structure

Genes expressed here (3):
- Ptch1 (patched 1): (TS20, RNA in situ) PMID:10096602
- Cygb (cytoglobin): (TS20, RNA in situ) PMID:16899760
- Shh (sonic hedgehog signaling molecule): (TS20, RNA in situ) PMID:10096602

Further genes annotated to more specific terms (9):
Pax9, Fgf8, Tnfrsf19, Bmp4, Capn6, Klf16, Six4, Itm2a, Bmp2

Identifier: EMAPA:17186
Parent terms: part of tongue
Child terms with annotated genes: median lingual swelling (8); lateral lingual swelling (9); lingual swelling mesenchyme (5); lingual swelling epithelium (8)
